MRE11A
Homo sapiens, miEAA, NPInter mature

microRNAs (18):
hsa-miR-302d-3p, hsa-miR-4295, hsa-miR-130b-3p, hsa-miR-520d-5p, hsa-miR-372-3p, hsa-miR-520c-3p, hsa-miR-302a-3p, hsa-miR-520e-3p, hsa-miR-302b-3p, hsa-miR-3666, hsa-miR-130a-3p, hsa-miR-302e, hsa-miR-301a-3p, hsa-miR-454-3p, hsa-miR-520a-5p, hsa-miR-373-3p, hsa-miR-301b-3p, hsa-miR-520b-3p
